ML116
Homo sapiens, Probes & Drugs

Targets (6):
- CAWG_05553: cellular pActivity 5.26
- FFP: biochemical pActivity 4.0
- HTT (huntingtin): biochemical pActivity 5.65
- MAPT (microtubule associated protein tau): biochemical pActivity 4.55
- RORC (RAR related orphan receptor C): biochemical pActivity 5.2
- STAT3 (signal transducer and activator of transcription 3): biochemical pActivity 5.73; cellular pActivity 5.79
